# anti-basement membrane glomerulonephritis

Organism: Rattus norvegicus
Source: Alliance of Genome Resources disease annotations
Evidence codes: IDA direct assay; IEA electronic annotation; IEP expression pattern; IMP mutant phenotype

A Goodpasture syndrome that is characterized by damage to only kidney capillaries.

Associated genes (44):
- Agt (angiotensinogen): marker, IEP PMID:7550093; IEP PMID:21282555
- Agtr1a (angiotensin II receptor, type 1a): marker, IEP PMID:21282555
- Bax (BCL2 associated X, apoptosis regulator): marker, IEP PMID:12234300
- Bcl2 (BCL2, apoptosis regulator): marker, IEP PMID:12234300
- Ccl17 (C-C motif chemokine ligand 17): marker, IEP PMID:20071465
- Ccl2 (C-C motif chemokine ligand 2): implicated, IDA PMID:20071465 | marker, IEP PMID:17898087; IEP PMID:21894146
- Ccl22 (C-C motif chemokine ligand 22): implicated, IMP PMID:12651599
- Ccl4 (C-C motif chemokine ligand 4): marker, IEP PMID:17898087
- Ccl5 (C-C motif chemokine ligand 5): marker, IEP PMID:17898087
- Cd40lg (CD40 ligand): implicated, IMP PMID:15458437
- Cd80 (Cd80 molecule): implicated, IMP PMID:10712436
- Clu (clusterin): marker, IEP PMID:23791361
- Csf1 (colony stimulating factor 1): implicated, IDA PMID:19242505
- Csf1r (colony stimulating factor 1 receptor): implicated, IDA PMID:19242505; IMP PMID:21519331
- Ctla4 (cytotoxic T-lymphocyte-associated protein 4): implicated via orthology, IEA based on CTLA4 (Hsa)
- Cx3cl1 (C-X3-C motif chemokine ligand 1): marker, IEP PMID:19590241
- Cx3cr1 (C-X3-C motif chemokine receptor 1): marker, IEP PMID:19590241
- Cxcl12 (C-X-C motif chemokine ligand 12): marker, IEP PMID:17557270
- Dusp1 (dual specificity phosphatase 1): marker, IEP PMID:8587253
- Fcgr3a (Fc gamma receptor 3A): implicated via orthology, IEA based on FCGR3A (Hsa)
- Il10 (interleukin 10): implicated, IDA PMID:23826305
- Il17a (interleukin 17A): implicated, IDA PMID:23826305
- Il1b (interleukin 1 beta): marker, IEP PMID:9198037
- Il1rn (interleukin 1 receptor antagonist): implicated, IDA PMID:20071465
- Il4 (interleukin 4): implicated, IMP PMID:9350645; IDA PMID:17898087
- Itga4 (integrin subunit alpha 4): implicated, IDA PMID:9032136; IMP PMID:7679412
- Mapk14 (mitogen activated protein kinase 14): marker, IEP PMID:21894146
- Mapk8 (mitogen-activated protein kinase 8): marker, IEP PMID:21894146
- Mif (macrophage migration inhibitory factor): implicated, IDA PMID:10780884
- Mmp12 (matrix metallopeptidase 12): marker, IEP PMID:21894146
- Mmp14 (matrix metallopeptidase 14): marker, IEP PMID:10878552
- Nos2 (nitric oxide synthase 2): marker, IEP PMID:21894146
- Pdcd1 (programmed cell death 1): marker, IEP PMID:21965585
- Pf4 (platelet factor 4): marker, IEP PMID:7573480
- Ptk2b (protein tyrosine kinase 2 beta): marker, IEP PMID:11774117
- Rapgef1 (Rap guanine nucleotide exchange factor 1): marker, IEP PMID:18784646
- RT1-Db1 (RT1 class II, locus Db1): implicated via orthology, IEA based on HLA-DRB1 (Hsa)
- RT1-Db2 (RT1 class II, locus Db2): implicated via orthology, IEA based on HLA-DRB1 (Hsa)
- RT1-Hb-ps1 (RT1 class II, locus Hb, pseudogene 1): implicated via orthology, IEA based on HLA-DPB1 (Hsa)
- Selp (selectin P): implicated, IDA PMID:21894146
- Slit2 (slit guidance ligand 2): marker, IEP PMID:15215188
- Syk (spleen associated tyrosine kinase): implicated, IMP PMID:21894146
- Tnf (tumor necrosis factor): marker, IEP PMID:21894146
- Xcl1 (X-C motif chemokine ligand 1): marker, IEP PMID:9717977

Identifier: DOID:4780
Synonyms: anti-GBM glomerulonephritis; anti-GBM nephritis; anti-glomerular basement membrane glomerulonephritis
Parent terms: is a glomerulonephritis; is a Goodpasture syndrome
